Disease: prostate cancer
Species: Caenorhabditis elegans
Database: Alliance of Genome Resources disease annotations
Description: A male reproductive organ cancer that is located in the prostate.
Identifier: DOID:10283
Synonyms: cancer of prostate; cancer of the prostate; malignant tumor of prostate; malignant tumor of the prostate; prostate cancers; prostatic cancer
Parent terms: is a male reproductive organ cancer; is a Prostatic Neoplasms
Child terms with annotated genes: prostate carcinoma (120)
Evidence codes: IEA electronic annotation; IMP mutant phenotype

Associated genes (206):
- xpd-1: implicated via orthology, IEA based on ERCC2 (Hsa)
- Y105C5A.24: implicated via orthology, IEA based on MAP3K7 (Hsa)
- cyp-13B1: implicated via orthology, IEA based on CYP3A4 (Hsa)
- lin-35: implicated via orthology, IEA based on Rbf (Dme)
- cri-2 (Putative metalloproteinase inhibitor tag-225): marker via orthology, IEA based on TIMP2 (Hsa); IEA based on TIMP2 (Hsa), TIMP3 (Hsa)
- chkr-2: implicated via orthology, IEA based on CHEK2 (Hsa)
- tbb-4: implicated via orthology, IEA based on TUB2 (Sce)
- akt-2: implicated via orthology, IEA based on AKT2 (Hsa); IEA based on AKT1 (Hsa), AKT3 (Hsa)
- pop-1: implicated via orthology, IEA based on TCF7L2 (Hsa) | marker via orthology, IEA based on TCF7 (Hsa); IEA based on LEF1 (Hsa)
- acs-4: implicated via orthology, IEA based on ACSL3 (Hsa) | marker via orthology, IEA based on ACSL3 (Hsa)
- F21G4.1: marker via orthology, IEA based on SLCO1B3 (Hsa)
- acs-17 (long-chain-fatty-acid--CoA ligase): marker via orthology, IEA based on ACSL3 (Hsa) | implicated via orthology, IEA based on ACSL3 (Hsa)
- bir-1: implicated via orthology, IEA based on BIRC5 (Hsa) | marker via orthology, IEA based on BIRC5 (Hsa)
- zmp-5: marker via orthology, IEA based on MMP13 (Hsa), MMP15 (Hsa), MMP2 (Hsa)
- cdc-25.3: implicated via orthology, IEA based on CDC25A (Hsa), CDC25C (Hsa)
- utx-1: marker via orthology, IEA based on KDM6A (Hsa)
- phlp-2: marker via orthology, IEA based on PHLPP1 (Hsa)
- daf-2: marker via orthology, IEA based on IGF1R (Hsa)
- eif-3.H (Eukaryotic translation initiation factor 3 subunit H): marker via orthology, IEA based on EIF3H (Hsa) | implicated via orthology, IEA based on EIF3H (Hsa)
- ZK1127.3: implicated via orthology, IEA based on MrgBP (Dme)
- rpms-1: marker via orthology, IEA based on MYCBP2 (Hsa)
- daf-16: marker via orthology, IEA based on FOXO1 (Hsa); IEA based on FOXO3 (Hsa)
- set-9: marker via orthology, IEA based on SETD5 (Hsa)
- bmk-1: implicated via orthology, IEA based on CIN8 (Sce)
- mdl-1: implicated via orthology, IEA based on MXI1 (Hsa)
- let-23: marker via orthology, IEA based on ERBB3 (Hsa); IEA based on ERBB4 (Hsa) | implicated via orthology, IEA based on EGFR (Hsa), ERBB2 (Hsa)
- C54G4.4: implicated via orthology, IEA based on CD55 (Hsa)
- cav-2: implicated via orthology, IEA based on CAV1 (Hsa)
- spr-2: implicated via orthology, IEA based on TSPY1 (Hsa)
- ZK686.3: implicated via orthology, IEA based on Ostγ (Dme)
- exc-5: marker via orthology, IEA based on FGD1 (Hsa)
- cyb-1: implicated via orthology, IEA based on CCNB1 (Hsa)
- mec-6: marker via orthology, IEA based on PON1 (Hsa)
- sma-5 (Mitogen-activated protein kinase sma-5;Protein kinase domain-containing protein): marker via orthology, IEA based on MAPK7 (Hsa)
- dbl-1: implicated via orthology, IEA based on BMP2 (Hsa), BMP7 (Hsa) | marker via orthology, IEA based on BMP2 (Hsa); IEA based on BMP6 (Hsa), BMP7 (Hsa)
- snr-6: marker via orthology, IEA based on SNRPE (Hsa)
- jmjd-1.1: marker via orthology, IEA based on PHF8 (Hsa)
- chaf-2: marker via orthology, IEA based on CHAF1B (Hsa)
- sma-2: marker via orthology, IEA based on SMAD3 (Hsa); IEA based on SMAD9 (Hsa)
- tig-2: implicated via orthology, IEA based on BMP7 (Hsa) | marker via orthology, IEA based on BMP7 (Hsa)
- srdf-2.2 (3-oxo-5alpha-steroid 4-dehydrogenase (NADP(+))): implicated via orthology, IEA based on SRD5A1 (Hsa), Srd5a1 (Rno); IEA based on SRD5A2 (Hsa) | marker via orthology, IEA based on SRD5A1 (Hsa); IEA based on SRD5A2 (Hsa), Srd5a1 (Rno)
- Y32F6B.1: marker via orthology, IEA based on SLCO1B3 (Hsa)
- bir-2: implicated via orthology, IEA based on BIRC5 (Hsa) | marker via orthology, IEA based on BIRC5 (Hsa)
- tsg-101 (Tumor susceptibility gene 101 protein): implicated via orthology, IEA based on TSG101 (Hsa)
- exc-15: marker via orthology, IEA based on AKR1C3 (Hsa)
- set-28: marker via orthology, IEA based on KMT2E (Hsa); IEA based on SETD5 (Hsa)
- nas-15: implicated via orthology, IEA based on Semp1 (Dme)
- aap-1: marker via orthology, IEA based on PIK3R2 (Hsa); IEA based on PIK3R1 (Hsa)
- elac-2: implicated via orthology, IEA based on ELAC2 (Hsa) | implicated, IMP PMID:14729485
- met-2: marker via orthology, IEA based on SETDB1 (Hsa)
- rbr-2: marker via orthology, IEA based on KDM5B (Hsa); IEA based on KDM5A (Hsa)
- let-60: implicated, IMP PMID:14729485 | implicated via orthology, IEA based on Kras (Mmu), Ras85D (Dme) | marker via orthology, IEA based on NRAS (Hsa)
- cyp-13A5: implicated via orthology, IEA based on CYP3A4 (Hsa)
- timp-1: marker via orthology, IEA based on TIMP2 (Hsa)
- let-756: marker via orthology, IEA based on FGF7 (Hsa)
- cyp-13A12: implicated via orthology, IEA based on CYP3A4 (Hsa)
- set-16: marker via orthology, IEA based on KMT2C (Hsa), KMT2D (Hsa)
- pdk-1: implicated via orthology, IEA based on PDPK1 (Hsa)
- pat-4: marker via orthology, IEA based on ILK (Hsa)
- cdk-12: marker via orthology, IEA based on CDK13 (Hsa)
- skpt-1: marker via orthology, IEA based on SKP2 (Hsa)
- eaf-1: marker via orthology, IEA based on EAF2 (Hsa)
- csp-2: marker via orthology, IEA based on CASP1 (Hsa)
- let-363: implicated via orthology, IEA based on MTOR (Hsa)
- hrpk-1: marker via orthology, IEA based on HNRNPK (Hsa)
- hif-1: implicated via orthology, IEA based on HIF1A (Hsa)
- cbp-1: marker via orthology, IEA based on EP300 (Hsa)
- cyp-13A7: implicated via orthology, IEA based on CYP3A4 (Hsa)
- cyp-13A6: implicated via orthology, IEA based on CYP3A4 (Hsa)
- hmp-1: marker via orthology, IEA based on CTNNA1 (Hsa)
- enol-1: implicated via orthology, IEA based on ENO2 (Hsa)
- rpm-1: marker via orthology, IEA based on MYCBP2 (Hsa)
- chd-1: implicated via orthology, IEA based on CHD1 (Hsa), CHD1 (Sce)
- hlh-2: marker via orthology, IEA based on TCF3 (Hsa)
- tbb-2: implicated via orthology, IEA based on TUB2 (Sce)
- kin-32: marker via orthology, IEA based on PTK2 (Hsa); IEA based on PTK2B (Hsa)
- vgln-1: implicated via orthology, IEA based on Dp1 (Dme)
- Y46B2A.3: marker via orthology, IEA based on MUC1 (Hsa)
- cyp-25A3: implicated via orthology, IEA based on CYP3A4 (Hsa)
- rtel-1: implicated via orthology, IEA based on RTEL1 (Hsa)
- cdk-4: implicated via orthology, IEA based on CDK4 (Hsa), Cdk4 (Dme)
- src-1: implicated via orthology, IEA based on SRC (Hsa)
- akt-1: implicated via orthology, IEA based on AKT2 (Hsa); IEA based on AKT1 (Hsa), AKT3 (Hsa)
- adsl-1: marker via orthology, IEA based on ADSL (Hsa)
- pole-1: implicated via orthology, IEA based on POL2 (Sce)
- trt-1 (Telomerase reverse transcriptase): marker via orthology, IEA based on TERT (Hsa)
- efl-1: marker via orthology, IEA based on E2F3 (Hsa), E2F5 (Hsa); IEA based on E2F3 (Hsa)
- daf-4: implicated via orthology, IEA based on Tgfbr2 (Mmu)
- F56A4.3 (GST N-terminal domain-containing protein): implicated via orthology, IEA based on GSTP1 (Hsa)
- vdac-1 (putative voltage-dependent anion-selective channel): implicated via orthology, IEA based on VDAC1 (Hsa)
- sbp-1 (Processed sterol regulatory element binding protein sbp-1): implicated via orthology, IEA based on SREBF2 (Hsa) | marker via orthology, IEA based on SREBF2 (Hsa)
- zmp-1: marker via orthology, IEA based on MMP15 (Hsa)
- tsp-8: marker via orthology, IEA based on CD82 (Hsa)
- cyp-25A4: implicated via orthology, IEA based on CYP3A4 (Hsa)
- apr-1: implicated via orthology, IEA based on Apc (Mmu); IEA based on APC (Hsa)
- cdc-25.4: marker via orthology, IEA based on CDC25B (Hsa) | implicated via orthology, IEA based on CDC25A (Hsa), CDC25C (Hsa)
- mdf-1: implicated via orthology, IEA based on MAD1L1 (Hsa)
- pho-5: implicated via orthology, IEA based on ACP3 (Hsa); IEA based on Acp3 (Mmu) | marker via orthology, IEA based on ACP3 (Hsa)
- cyp-13A2 (Putative cytochrome P450 CYP13A2): implicated via orthology, IEA based on CYP3A4 (Hsa)
- lig-4: implicated via orthology, IEA based on LIG4 (Hsa)
- ssu-1: implicated via orthology, IEA based on SULT1A1 (Hsa), SULT2A1 (Hsa); IEA based on SULT2A1 (Hsa)
- F40A3.3 (Phosphatidylethanolamine-binding protein;Phosphatidylethanolamine-binding protein homolog F40A3.3): implicated via orthology, IEA based on PEBP1 (Hsa)
- ast-1: implicated via orthology, IEA based on ERG (Hsa)
- ced-3: marker via orthology, IEA based on CASP3 (Hsa)
- lbp-8: marker via orthology, IEA based on FABP5 (Hsa)
- chk-2: implicated via orthology, IEA based on CHEK2 (Hsa)
- C01G5.5: marker via orthology, IEA based on AKR1C3 (Hsa)
- ZK1251.3: marker via orthology, IEA based on SRD5A1 (Hsa); IEA based on SRD5A2 (Hsa) | implicated via orthology, IEA based on SRD5A1 (Hsa); IEA based on SRD5A2 (Hsa)
- jmjd-3.2: marker via orthology, IEA based on KDM6A (Hsa)
- nhr-209 (Nuclear hormone receptor family member nhr-209): implicated via orthology, IEA based on THRB (Hsa)
- tsp-5: marker via orthology, IEA based on CD82 (Hsa)
- poml-4: marker via orthology, IEA based on PON1 (Hsa)
- mes-2: marker via orthology, IEA based on EZH2 (Hsa)
- tbb-1: implicated via orthology, IEA based on TUB2 (Sce)
- gst-10: implicated via orthology, IEA based on GSTM1 (Hsa), GSTP1 (Hsa); IEA based on GSTP1 (Hsa)
- efl-2: marker via orthology, IEA based on E2F5 (Hsa)
- brc-1: implicated via orthology, IEA based on BRCA1 (Hsa)
- mec-7: implicated via orthology, IEA based on TUB2 (Sce)
- top-2: marker via orthology, IEA based on TOP2A (Hsa)
- sos-1: marker via orthology, IEA based on SOS1 (Hsa)
- rsf-1: implicated via orthology, IEA based on RASSF1 (Hsa)
- lip-1: marker via orthology, IEA based on DUSP1 (Hsa)
- cyp-13A1: implicated via orthology, IEA based on CYP3A4 (Hsa)
- poml-2: marker via orthology, IEA based on PON1 (Hsa)
- pax-3 (Paired box protein 3 homolog): implicated via orthology, IEA based on prd (Dme)
- gap-2: implicated via orthology, IEA based on DAB2IP (Hsa)
- pho-11: implicated via orthology, IEA based on Acp3 (Mmu)
- cyb-2.1: implicated via orthology, IEA based on CCNB1 (Hsa)
- lex-1: implicated via orthology, IEA based on YTA7 (Sce)
- cav-1: implicated via orthology, IEA based on CAV1 (Hsa)
- bag-1: implicated via orthology, IEA based on BAG1 (Hsa)
- gst-25: implicated via orthology, IEA based on GSTP1 (Hsa)
- hum-8: marker via orthology, IEA based on MYO6 (Hsa)
- nas-13: implicated via orthology, IEA based on Semp1 (Dme)
- C36B7.2: implicated via orthology, IEA based on CDK2 (Hsa)
- nex-2: marker via orthology, IEA based on ANXA7 (Hsa)
- egl-15: marker via orthology, IEA based on FGFR2 (Hsa); IEA based on FGFR1 (Hsa), FGFR2 (Hsa) | implicated via orthology, IEA based on FGFR4 (Hsa); IEA based on FGFR2 (Hsa), Fgfr2 (Rno)
- hmr-1: implicated via orthology, IEA based on CadN (Dme)
- let-92: marker via orthology, IEA based on PPP2CA (Hsa)
- cnp-2: marker via orthology, IEA based on MUC1 (Hsa)
- pms-2: marker via orthology, IEA based on PMS2 (Hsa)
- sir-2.1: marker via orthology, IEA based on SIRT1 (Hsa) | implicated via orthology, IEA based on SIR2 (Sce)
- zfh-2: implicated via orthology, IEA based on ZFHX3 (Hsa)
- hpl-2: marker via orthology, IEA based on CBX1 (Hsa), CBX3 (Hsa), CBX5 (Hsa)
- C07D8.6: marker via orthology, IEA based on AKR1C3 (Hsa)
- pho-8: marker via orthology, IEA based on ACP3 (Hsa) | implicated via orthology, IEA based on Acp3 (Mmu); IEA based on ACP3 (Hsa)
- cnt-2: implicated via orthology, IEA based on AGAP2 (Hsa)
- cya-1: implicated via orthology, IEA based on CCNA1 (Hsa)
- F56A4.4: implicated via orthology, IEA based on GSTP1 (Hsa)
- hmp-2: implicated via orthology, IEA based on Ctnnb1 (Mmu), JUP (Hsa) | marker via orthology, IEA based on JUP (Hsa); IEA based on CTNNB1 (Hsa)
- cdc-25.2 (M-phase inducer phosphatase;M-phase inducer phosphatase cdc-25.2): marker via orthology, IEA based on CDC25B (Hsa)
- pho-6: marker via orthology, IEA based on ACP3 (Hsa) | implicated via orthology, IEA based on ACP3 (Hsa); IEA based on Acp3 (Mmu)
- srdf-2.1: implicated via orthology, IEA based on SRD5A2 (Hsa); IEA based on SRD5A1 (Hsa), Srd5a1 (Rno) | marker via orthology, IEA based on SRD5A2 (Hsa), Srd5a1 (Rno); IEA based on SRD5A1 (Hsa)
- vab-1: implicated via orthology, IEA based on EPHB1 (Hsa), EPHB2 (Hsa)
- F01F1.15: implicated via orthology, IEA based on sel (Dme)
- daf-18: implicated via orthology, IEA based on PTEN (Hsa); IEA based on PTEN (Hsa), Pten (Mmu)
- jmjd-2: marker via orthology, IEA based on KDM4A (Hsa), KDM4B (Hsa); IEA based on KDM4C (Hsa)
- sem-5: implicated via orthology, IEA based on GRB2 (Hsa)
- jmjd-1.2: marker via orthology, IEA based on PHF8 (Hsa)
- cyp-13A3: implicated via orthology, IEA based on CYP3A4 (Hsa)
- cyp-13A8: implicated via orthology, IEA based on CYP3A4 (Hsa)
- lbp-7: marker via orthology, IEA based on FABP5 (Hsa)
- dpl-1: implicated via orthology, IEA based on Dp (Dme)
- Y45G12C.3: implicated via orthology, IEA based on GSTP1 (Hsa)
- pho-12: implicated via orthology, IEA based on Acp3 (Mmu)
- cki-2: marker via orthology, IEA based on CDKN1A (Hsa)
- mpk-2: marker via orthology, IEA based on MAPK7 (Hsa)
- ben-1: implicated via orthology, IEA based on TUB2 (Sce)
- msh-2: marker via orthology, IEA based on MSH2 (Hsa)
- gst-41: implicated via orthology, IEA based on GSTP1 (Hsa)
- eef-2: marker via orthology, IEA based on EEF2 (Hsa)
- daf-12: implicated via orthology, IEA based on VDR (Hsa)
- age-1: implicated via orthology, IEA based on PIK3CB (Hsa) | marker via orthology, IEA based on PIK3CB (Hsa)
- hpl-1 (Chromobox protein homolog hpl-1): marker via orthology, IEA based on CBX1 (Hsa), CBX3 (Hsa), CBX5 (Hsa)
- cyp-13B2: implicated via orthology, IEA based on CYP3A4 (Hsa)
- spe-15: marker via orthology, IEA based on MYO6 (Hsa)
- cdc-25.1 (M-phase inducer phosphatase cdc-25.1): marker via orthology, IEA based on CDC25B (Hsa) | implicated via orthology, IEA based on CDC25A (Hsa), CDC25C (Hsa)
- nhr-48: implicated via orthology, IEA based on VDR (Hsa)
- swsn-4: marker via orthology, IEA based on SMARCA2 (Hsa), SMARCA4 (Hsa) | implicated via orthology, IEA based on SMARCA4 (Hsa)
- cye-1: implicated via orthology, IEA based on CycE (Dme)
- F59F5.3: implicated via orthology, IEA based on FLT3 (Hsa), Pdgfrb (Rno)
- F09C12.2: marker via orthology, IEA based on MAPK7 (Hsa)
- gst-1: implicated via orthology, IEA based on GSTP1 (Hsa)
- zmp-6: marker via orthology, IEA based on MMP13 (Hsa); IEA based on Mmp7 (Rno)
- src-2 (Tyrosine protein-kinase src-2): implicated via orthology, IEA based on SRC (Hsa)
- csp-1: marker via orthology, IEA based on CASP1 (Hsa)
- cyp-13A10: implicated via orthology, IEA based on CYP3A4 (Hsa)
- lin-45: marker via orthology, IEA based on RAF1 (Hsa)
- ZC443.1: marker via orthology, IEA based on AKR1C3 (Hsa)
- cyp-31A2 (CYtochrome P450 family): implicated via orthology, IEA based on ERG11 (Sce)
- smd-1: marker via orthology, IEA based on AMD1 (Hsa)
- gst-23: implicated via orthology, IEA based on GSTP1 (Hsa); IEA based on GSTM1 (Hsa), GSTP1 (Hsa)
- poml-3: marker via orthology, IEA based on PON1 (Hsa)
- ehbp-1: implicated via orthology, IEA based on EHBP1 (Hsa)
- unc-116: implicated via orthology, IEA based on KIF5A (Hsa)
- nas-14: implicated via orthology, IEA based on Semp1 (Dme)
- prp-8: implicated via orthology, IEA based on PRP8 (Sce)
- cyb-2.2: implicated via orthology, IEA based on CCNB1 (Hsa)
- F53F1.2: marker via orthology, IEA based on AKR1C3 (Hsa)
- cyp-13A4: implicated via orthology, IEA based on CYP3A4 (Hsa)
- gldi-7: marker via orthology, IEA based on NKAIN2 (Hsa)
- sta-1: marker via orthology, IEA based on STAT5A (Hsa), STAT6 (Hsa) | implicated via orthology, IEA based on STAT3 (Hsa)
- cyp-13A11: implicated via orthology, IEA based on CYP3A4 (Hsa)
- ced-9: implicated via orthology, IEA based on BCL2 (Hsa) | marker via orthology, IEA based on BCL2 (Hsa)
- cyd-1: implicated via orthology, IEA based on CCND2 (Hsa), Ccnd1 (Rno), CycD (Dme); IEA based on CCND2 (Hsa) | marker via orthology, IEA based on CCND3 (Hsa)
- C56G3.2: marker via orthology, IEA based on AKR1C3 (Hsa)

Further genes annotated to more specific terms (79):
- air-2 (Aurora/IPL1-related protein kinase 2)
- amph-1 (Amphiphysin)
- atf-4 (Transcription factor atf-4 homolog)
- atm-1 (Serine/threonine-protein kinase ATM)
- C24A3.4 (Alpha-methylacyl-CoA racemase)
- ced-2 (Cell death abnormality protein 2;SH3 domain-containing protein)
- cfz-2 (Frizzled-2)
- chil-11 (GH18 domain-containing protein)
- chil-13 (GH18 domain-containing protein)
- chil-15 (GH18 domain-containing protein)
- chil-17 (GH18 domain-containing protein)
- chil-18 (GH18 domain-containing protein)
- chil-2 (GH18 domain-containing protein)
- chil-23 (GH18 domain-containing protein)
- chil-24 (GH18 domain-containing protein)
- chil-8 (GH18 domain-containing protein)
- cht-1 (putative endochitinase)
- cki-1 (Cyclin-dependent kinase inhibitor 1)
- cyp-29A4 (Cytochrome P450)
- egl-17 (uncharacterized protein)
- exo-3 (DNA-(apurinic or apyrimidinic site) endonuclease;exodeoxyribonuclease III)
- F11E6.8 (Protein kinase domain-containing protein;Serine-threonine/tyrosine-protein kinase catalytic domain-containing protein)
- hda-1 (Histone deacetylase 1)
- hda-2 (Putative histone deacetylase 2)
- hda-3 (Histone deacetylase)
- him-10 (Kinetochore protein Nuf2 homolog)
- jun-1 (BZIP domain-containing protein;Transcription factor jun-1)
- let-607 (CREB-H transcription factor homolog let-607)
- lin-17 (Frizzled-4)
- lrp-2 (EGF-like domain-containing protein)
- mek-1 (Dual specificity mitogen-activated protein kinase kinase mek-1)
- mek-2 (Dual specificity mitogen-activated protein kinase kinase mek-2)
- mkk-4 (MAP kinase kinase mkk-4)
- mlt-11 (Papilin)
- mpk-1 (Mitogen-activated protein kinase mpk-1)
- ndk-1 (Nucleoside diphosphate kinase)
- nhr-116 (Nuclear receptor)
- nhr-129 (Nuclear Hormone Receptor family)
- nhr-136 (Nuclear hormone receptor family member nhr-136;Nuclear receptor domain-containing protein)
- nhr-141 (Nuclear Hormone Receptor family)
- nhr-147 (Nuclear Hormone Receptor family)
- nhr-148 (Nuclear Hormone Receptor family)
- nhr-149 (NR LBD domain-containing protein;Nuclear Hormone Receptor family)
- nhr-152 (Nuclear Hormone Receptor family)
- nhr-154 (Nuclear hormone receptor family member nhr-154)
- nhr-168 (Nuclear Hormone Receptor family)
- nhr-173 (Nuclear receptor)
- nhr-206 (Nuclear receptor)
- nhr-207 (Nuclear receptor)
- nhr-208 (Nuclear Hormone Receptor family)
- nhr-221 (Nuclear Hormone Receptor family)
- nhr-36 (Nuclear hormone receptor E75)
- nhr-60 (Nuclear hormone receptor family member nhr-60)
- nhr-93 (Nuclear Hormone Receptor family)
- pamn-1 (putative peptidylglycine alpha-hydroxylating monooxygenase)
- paqr-1 (Adiponectin receptor protein 1;Progestin and adipoQ receptor-like protein 1)
- paqr-2 (Adiponectin receptor protein)
- pgal-1 (putative peptidyl-alpha-hydroxyglycine alpha-amidating lyase pgal-1)
- phb-1 (Mitochondrial prohibitin complex protein 1)
- piit-1 (BPTI/Kunitz inhibitor domain-containing protein)
- pkc-2 (Protein kinase C;Protein kinase C-like 2)
- plk-1 (Serine/threonine-protein kinase plk-1)
- plk-2 (Serine/threonine-protein kinase plk-2)
- plk-3 (Serine/threonine-protein kinase plk-3)
- pvf-1 (Platelet-derived growth factor (PDGF) family profile domain-containing protein)
- sars-1 (putative serine--tRNA ligase, cytoplasmic)
- sek-1 (Dual specificity mitogen-activated protein kinase kinase sek-1)
- sek-6 (mitogen-activated protein kinase kinase)
- sma-4 (Dwarfin sma-4;MH2 domain-containing protein)
- T15B7.1 (Fibrinogen C-terminal domain-containing protein)
- tag-290 (BPTI/Kunitz inhibitor domain-containing protein)
- tpa-1 (Protein kinase C-like 1)
- try-1 (Peptidase S1 domain-containing protein)
- tsp-6 (Tetraspanin)
- ttm-1 (Zinc transporter ttm-1)
- ver-1 (Protein ver-1)
- ver-3 (Tyrosine-protein kinase receptor ver-3)
- ver-4 (Tyrosine-protein kinase receptor ver-4)
- ZK892.4 (CaiB/baiF CoA-transferase family protein ZK892.4)
